Organism: Saccharomyces cerevisiae S288C
Source: Saccharomyces Genome Database phenotype annotations

Genes whose perturbation gives this phenotype (8):
- SVF1 (Svf1p): null, classical genetics PMID:17057230
- YSR3 (sphinganine kinase YSR3): null, classical genetics PMID:15190065
- RPL40A (ubiquitin-60S ribosomal protein eL40 RPL40A fusion protein): null, classical genetics PMID:15190065
- RPL40B (ubiquitin-60S ribosomal protein eL40 RPL40B fusion protein): null, classical genetics PMID:15190065
- BUL2 (ubiquitin-ubiquitin ligase BUL2): null, classical genetics PMID:15190065
- GNP1 (glutamine permease GNP1): unspecified, classical genetics PMID:15190065
- TAT1 (amino acid transporter TAT1): null, classical genetics PMID:15190065
- LCB4 (sphinganine kinase LCB4): null, classical genetics PMID:15190065

Phenotype: resistance to chemicals: increased (sphingosine)
Parent terms: is a resistance to chemicals: increased
